Organism: Homo sapiens
Source: Enrichr library Rummagene transcription factors
Set type: gene sets mined from supplementary tables of open-access papers
Resource: https://rummagene.com/

Genes (37):
ALOX12, ALX4, ANKHD1, ANKHD1-EIF4EBP3, BCAS1, CD101, CETN3, CHRNA4, CRHR1, CRISP2, DDOST, ETF1, GJA10, GMDS, H2AC20, H2AC21, HEY2, HOXC10, LINC02210-CRHR1, LMCD1, LPL, MRPS12, MS4A6A, MS4A6E, OCIAD2,
ODF2, PAN3, PCBP4, RP2, SLC22A14, TBC1D7, TDRD9, TRIAP1, TTLL6, UBA6, XK, ZNF687

Gene list: PMC3470785-NIHMS377161-supplement-3.pdf-216-ZFP64 ZFP64
Study: PMC3470785
